Disease: Protanomaly
Species: Homo sapiens
Database: DisGeNET, all sources
UMLS: C3887980
Class: Disease or Syndrome

Score 0.3 or more (1):
- OPN1LW (opsin 1, long wave sensitive)

Score below 0.1, mostly text-mined (18):
CTNNB1 CREBBP EIF4E PAG1 PCBP4 AR CAD CD74 DOCK3 HLA-C HMGB1 MPO PEBP1 PKD1 MED1 PPBP KAT6A TINCR
